Organism: Homo sapiens
Source: DisGeNET, curated associations
Class: Disease or Syndrome

Associated genes (5):
- LMNA (lamin A/C): score 0.53; CTD, ORPHANET; 3 papers
- EMD (emerin): score 0.30; CTD; 0 papers
- SYNE2 (spectrin repeat containing nuclear envelope protein 2): score 0.30; CTD; 0 papers
- SYNE1 (spectrin repeat containing nuclear envelope protein 1): score 0.30; CTD; 0 papers
- TMEM43 (transmembrane protein 43): score 0.30; CTD; 0 papers

Disease: Autosomal Recessive Emery-Dreifuss Muscular Dystrophy
UMLS: C1450051
